Organism: Homo sapiens
Source: CellMarker 2.0
Tissue: Pancreas
Condition: Pancreatic Ductal Adenocarcinoma

Marker genes (1):
- RGS5 (regulator of G protein signaling 5): experiment (PMID 33258803)

Cell type: Pericyte, Pancreas, Pancreatic Ductal Adenocarcinoma
Cell Ontology: CL:0000669
Papers: The vascular landscape of human cancer. The Journal of clinical investigation 2020 (PMID 33258803)
